SAXO4 (Homo sapiens): relations recorded in curated interaction databases

SAXO4 interacts with AKAP8L (IntAct/BioGRID) [PMID 32296183]; ALS2CL (IntAct/BioGRID) [PMID 32296183]; APP (BioGRID) [PMID 21832049]; ATN1 (IntAct/BioGRID) [PMID 32296183]; ATPAF2 (IntAct/BioGRID) [PMID 32296183]; B9D2 (IntAct/BioGRID) [PMID 32296183]; BAG4 (IntAct/BioGRID) [PMID 32296183]; BCAS2 (IntAct/BioGRID) [PMID 32296183]; C10orf55 (IntAct/BioGRID) [PMID 32296183]; CATSPER1 (IntAct/BioGRID) [PMID 32296183]; CCDC57 (IntAct/BioGRID) [PMID 32296183]; CFTR (IntAct) [PMID 35156780]; COG6 (IntAct/BioGRID) [PMID 32296183]; COX5B (IntAct/BioGRID) [PMID 32296183]; CSTF2 (IntAct/BioGRID) [PMID 32296183]; CTDSP1 (IntAct/BioGRID) [PMID 32296183]; CYSRT1 (IntAct/BioGRID) [PMID 32296183]; DTX2 (IntAct/BioGRID) [PMID 32296183]; DVL2 (BioGRID) [PMID 34299191]; FAM168B (IntAct/BioGRID) [PMID 32296183]; FHL2 (IntAct/BioGRID) [PMID 32296183]; FHL3 (IntAct/BioGRID) [PMID 32296183]; FHL5 (IntAct/BioGRID) [PMID 32296183]; FKBP6 (IntAct/BioGRID) [PMID 32296183]; FRS3 (IntAct/BioGRID) [PMID 32296183].
SAXO4 interacts with GOLGA2 (IntAct/BioGRID) [PMID 32296183]; HGS (IntAct/BioGRID) [PMID 32296183]; HNRNPH1 (IntAct/BioGRID) [PMID 32296183]; HOMER3 (IntAct/BioGRID) [PMID 32296183]; HOXA1 (IntAct/BioGRID) [PMID 32296183]; HSF2BP (IntAct/BioGRID) [PMID 32296183]; IDE (IntAct/BioGRID) [PMID 28514442, 33961781]; INCA1 (IntAct/BioGRID) [PMID 32296183]; KCTD9 (IntAct/BioGRID) [PMID 32296183]; KPRP (IntAct/BioGRID) [PMID 32296183]; KRT31 (IntAct/BioGRID) [PMID 32296183]; KRTAP13-2 (IntAct/BioGRID) [PMID 32296183]; KRTAP19-5 (IntAct/BioGRID) [PMID 32296183]; KRTAP19-6 (IntAct/BioGRID) [PMID 32296183]; KRTAP3-1 (IntAct/BioGRID) [PMID 32296183]; KRTAP3-2 (IntAct/BioGRID) [PMID 32296183]; KRTAP6-2 (IntAct/BioGRID) [PMID 32296183]; KRTAP6-3 (BioGRID) [PMID 32296183]; KRTAP8-1 (IntAct/BioGRID) [PMID 32296183]; LASP1 (IntAct/BioGRID) [PMID 32296183]; LMO2 (IntAct/BioGRID) [PMID 32296183]; LMO4 (IntAct/BioGRID) [PMID 32296183]; METTL27 (IntAct/BioGRID) [PMID 32296183]; MYO15B (BioGRID) [PMID 32296183]; OIP5 (IntAct/BioGRID) [PMID 32296183].
SAXO4 interacts with OTUD7B (IntAct/BioGRID) [PMID 32296183]; PFDN5 (IntAct/BioGRID) [PMID 32296183]; PLA2G10 (IntAct/BioGRID) [PMID 32296183]; PLEKHG4 (IntAct/BioGRID) [PMID 32296183]; PLEKHN1 (IntAct/BioGRID) [PMID 32296183]; PPP1CA (IntAct/BioGRID) [PMID 19389623, 21382349]; PPP1CC (IntAct/BioGRID) [PMID 21382349, 32296183]; PRDM14 (IntAct/BioGRID) [PMID 32296183]; PRKAA2 (IntAct/BioGRID) [PMID 32296183]; QARS1 (IntAct/BioGRID) [PMID 32296183]; RBM11 (IntAct/BioGRID) [PMID 32296183]; RFX6 (IntAct/BioGRID) [PMID 32296183]; RIMBP3 (IntAct) [PMID 32296183]; RIMBP3C (BioGRID) [PMID 32296183]; RNF123 (BioGRID) [PMID 29676528]; RPL21 (IntAct/BioGRID) [PMID 30021884]; SLAIN1 (IntAct/BioGRID) [PMID 32296183]; TEKT4 (IntAct/BioGRID) [PMID 32296183]; TFG (IntAct/BioGRID) [PMID 32296183]; TGM7 (IntAct/BioGRID) [PMID 32296183]; TRAF1 (IntAct/BioGRID) [PMID 32296183]; TRAF2 (IntAct/BioGRID) [PMID 32296183]; TRIB3 (IntAct/BioGRID) [PMID 32296183]; TSC1 (IntAct/BioGRID) [PMID 32296183]; UBR1 (IntAct/BioGRID) [PMID 28514442, 33961781].
SAXO4 interacts with UNKL (IntAct/BioGRID) [PMID 32296183]; VMAC (IntAct/BioGRID) [PMID 32296183]; WWOX (IntAct/BioGRID) [PMID 32296183]; ZMYND12 (IntAct/BioGRID) [PMID 32296183].